Gene set: PMC10363146-41598 2023 38681 MOESM1 ESM.pdf-339-RARA RARA
Species: Homo sapiens
Database: Enrichr library Rummagene transcription factors
Study: PMC10363146
Set type: gene sets mined from supplementary tables of open-access papers
Resource: https://rummagene.com/

Genes (39):
- ADAM17 (ADAM metallopeptidase domain 17)
- ARHGAP17 (Rho GTPase activating protein 17)
- ASAP1 (ArfGAP with SH3 domain, ankyrin repeat and PH domain 1)
- CCL18 (C-C motif chemokine ligand 18)
- CCL3 (C-C motif chemokine ligand 3)
- CCL3L1 (C-C motif chemokine ligand 3 like 1)
- CCL3L3 (C-C motif chemokine ligand 3 like 3)
- CXCL1 (C-X-C motif chemokine ligand 1)
- CXCL2 (C-X-C motif chemokine ligand 2)
- CXCL3 (C-X-C motif chemokine ligand 3)
- DOT1L (DOT1 like histone lysine methyltransferase)
- FILIP1L (filamin A interacting protein 1 like)
- GMEB1 (glucocorticoid modulatory element binding protein 1)
- IL13 (interleukin 13)
- KIRREL1 (kirre like nephrin family adhesion molecule 1)
- LILRA1 (leukocyte immunoglobulin like receptor A1)
- LILRA2 (leukocyte immunoglobulin like receptor A2)
- LILRA3 (leukocyte immunoglobulin like receptor A3)
- LILRA4 (leukocyte immunoglobulin like receptor A4)
- LILRA6 (leukocyte immunoglobulin like receptor A6)
- LILRB1 (leukocyte immunoglobulin like receptor B1)
- LILRB2 (leukocyte immunoglobulin like receptor B2)
- LILRB5 (leukocyte immunoglobulin like receptor B5)
- LY6G6C (lymphocyte antigen 6 family member G6C)
- MAFK (MAF bZIP transcription factor K)
- MXD1 (MAX dimerization protein 1)
- NFKB2 (nuclear factor kappa B subunit 2)
- NIPAL4 (NIPA like domain containing 4)
- OPN1LW (opsin 1, long wave sensitive)
- OPN1MW (opsin 1, medium wave sensitive)
- OPN1MW2 (opsin 1, medium wave sensitive 2)
- OPN1MW3 (opsin 1, medium wave sensitive 3)
- PER2 (period circadian regulator 2)
- RASSF3 (Ras association domain family member 3)
- SAP130 (Sin3A associated protein 130)
- SLC15A4 (solute carrier family 15 member 4)
- SLC6A5 (solute carrier family 6 member 5)
- TREML2 (triggering receptor expressed on myeloid cells like 2)
- ZSWIM2 (zinc finger SWIM-type containing 2)
